# negative regulation of sebum secreting cell proliferation

Organism: Sus scrofa
Source: Gene Ontology annotations
Aspect: biological process
Evidence codes: IEA electronic annotation

Any process that stops, prevents or reduces the frequency, rate or extent of sebum secreting cell proliferation.

Genes annotated directly (1):
- GATA6 (GATA binding protein 6): involved in, IEA

Identifier: GO:1904003
Synonyms: down regulation of sebum secreting cell proliferation; down-regulation of sebum secreting cell proliferation; downregulation of sebum secreting cell proliferation
Parent terms: is a negative regulation of epithelial cell proliferation; is a regulation of sebum secreting cell proliferation
Regulates: negatively regulates sebum secreting cell proliferation
